Organism: Mus musculus
Source: Mouse Genome Informatics, Mammalian Phenotype annotations of single-gene genotypes

Genes whose perturbation gives this phenotype (4):
- Myo7a (myosin VIIA): Myo7a<816SB>/Myo7a<816SB> PMID:9435277
- Whrn (whirlin): Whrn<wi>/Whrn<wi> PMID:27117407
- Eps8l2 (EPS8-like 2): Eps8l2<tm1Wma>/Eps8l2<tm1Wma> PMID:23918390
- Wbp2 (WW domain binding protein 2): Wbp2<tm2a(EUCOMM)Wtsi>/Wbp2<tm2a(EUCOMM)Wtsi> PMID:26881968

Phenotype: abnormal auditory summating potential
any anomaly in the dc shift in the waveform sustained for the duration of a toneburst stimulus that represents the depolarization of sensory hair cells in the cochlea; positive summating potentials (SPs) reflect activity of basal turn hair cells while negative SPs are derived from hair cell activity in the apical turn; negative SPs tend to be obtained at low frequencies and low intensities of stimulus, while positive SPs are recorded in response to high frequencies and high intensities
Identifier: MP:0006388
Synonyms: abnormal SP; abnormal summating potential
Parent terms: is a abnormal hearing electrophysiology
